# gonad development (GO:0008406)

Organism: Danio rerio
Source: FishEnrichr library GO Biological Process 2018
Set type: genes annotated to a Gene Ontology biological process

Genes (10):
- brca2 (BRCA2 DNA repair associated)
- col9a3 (collagen, type IX, alpha 3)
- cyp19a1a (cytochrome P450 family 19 subfamily A member 1a)
- ddx4 (DEAD-box helicase 4)
- dmrt1 (doublesex and mab-3 related transcription factor 1)
- figla (folliculogenesis specific bHLH transcription factor)
- fshb (follicle stimulating hormone subunit beta)
- fshr (follicle stimulating hormone receptor)
- lhb (luteinizing hormone subunit beta)
- lhcgr (luteinizing hormone/choriogonadotropin receptor)
